cytosolic part (GO:0044445)
Caenorhabditis elegans, WormEnrichr library GO Cellular Component AutoRIF

Set type: genes linked to the term through PubMed papers that mention both

Genes (19):
- pept-1 (Peptide transporter family 1)
- lig-4 (DNA ligase IV)
- egl-4 (cGMP-dependent protein kinase;cGMP-dependent protein kinase egl-4)
- cdc-42 (Cell division control protein 42 homolog)
- nhx-2 (Na(+)/H(+) exchanger protein 2)
- ubc-18 (Ubiquitin-conjugating enzyme E2 ubc-18)
- odr-3 (Guanine nucleotide-binding protein alpha-17 subunit)
- daf-11 (Receptor-type guanylate cyclase daf-11;guanylate cyclase)
- ced-10 (Ras-related protein ced-10)
- ubc-20 (UBC core domain-containing protein)
- fbp-1 (Fructose-1,6-bisphosphatase isozyme 2)
- hxk-1 (Phosphotransferase)
- tiar-2 (RRM domain-containing protein)
- odr-1 (guanylate cyclase)
- ssu-1 (Sulfotransferase ssu-1)
- ubc-22 (UBiquitin Conjugating enzyme)
- rhi-1 (putative rho GDP-dissociation inhibitor)
- hsf-1 (Heat shock transcription factor hsf-1)
- chn-1 (E3 ubiquitin-protein ligase CHIP)
